Organism: Drosophila melanogaster
Source: Alliance of Genome Resources disease annotations
Evidence codes: IEA electronic annotation

Associated genes (2):
- nAChRbeta1 (nicotinic Acetylcholine Receptor beta1): implicated via orthology, IEA based on CHRNB1 (Hsa)
- nAChRalpha1 (nicotinic Acetylcholine Receptor alpha1): implicated via orthology, IEA based on CHRNB1 (Hsa)

Disease: congenital myasthenic syndrome 2C
A congenital myasthenic syndrome characterized by autosomal recessive inheritance of postsynaptic neuromuscular junction defects, early-onset muscle weakness, and low amplitude of the miniature endplate potential and current that has material basis in compound heterozygous mutation in the CHRNB1 gene on chromosome 17p13.
Identifier: DOID:0110680
Synonyms: CMS2C; congenital myasthenic syndrome 2C associated with acetylcholine receptor deficiency
Parent terms: is a autosomal recessive disease; is a congenital myasthenic syndrome; is a Congenital Myasthenic Syndrome, with Facial Dysmorphism, associated with Acetylcholine Receptor Deficiency
